Organism: Sus scrofa
Source: Gene Ontology annotations
Aspect: biological process
Evidence codes: IBA biological aspect of ancestor; IEA electronic annotation

Genes annotated directly (2):
- MTERF2: involved in, IBA
- MTERF1: involved in, IBA; IEA

GO term: termination of mitochondrial transcription
A transcription termination process that completes the production of a primary mitochondrial transcript.
Identifier: GO:0006393
Synonyms: mitochondrial transcription termination; RNA transcription termination from mitochondrial promoter
Parent terms: is a mitochondrial RNA metabolic process; is a DNA-templated transcription termination; part of mitochondrial transcription
